# Phf10 (PHD finger protein 10)

Organism: Mus musculus
Source: RegNetwork

Targets (16):
- Baz1b (bromodomain adjacent to zinc finger domain, 1B)
- Smarca2 (SWI/SNF related BAF chromatin remodeling complex subunit ATPase 2)
- Chaf1a (chromatin assembly factor 1, subunit A)
- Smarce1 (SWI/SNF related BAF chromatin remodeling complex subunit E1)
- Smarcb1 (SWI/SNF related BAF chromatin remodeling complex subunit B1)
- Actl6b (actin-like 6B)
- Lmx1a (LIM homeobox transcription factor 1 alpha)
- Arid1a (AT-rich interaction domain 1A)
- Smarcd3 (SWI/SNF related BAF chromatin remodeling complex subunit D3)
- Actl6a (actin-like 6A)
- Smarca4 (SWI/SNF related, matrix associated, actin dependent regulator of chromatin, subfamily a, member 4)
- Top2b (topoisomerase (DNA) II beta)
- Smarcd2 (SWI/SNF related BAF chromatin remodeling complex subunit D2)
- Smarcc1 (SWI/SNF related BAF chromatin remodeling complex subunit C1)
- Smarcd1 (SWI/SNF related BAF chromatin remodeling complex subunit D1)
- Smarcc2 (SWI/SNF related BAF chromatin remodeling complex subunit C2)
